Organism: Danio rerio
Source: Gene Ontology annotations
Aspect: cellular component
Evidence codes: IBA biological aspect of ancestor; IDA direct assay; IEA electronic annotation; ISS sequence or structural similarity

Genes annotated directly (2):
- nup58 (nucleoporin 58): part of, IDA PMID:18507824; IEA; IBA
- nup93 (nucleoporin 93): part of, IEA; ISS; IBA

Genes annotated directly: part of, IEA (20):
- nup62l (nucleoporin 62 like)
- nup98 (nucleoporin 98 and 96 precursor)
- nup133 (nucleoporin 133)
- nup50 (nucleoporin 50)
- nup107 (nucleoporin 107)
- nup85 (nucleoporin 85)
- ndc1 (NDC1 transmembrane nucleoporin)
- mcm3ap (minichromosome maintenance complex component 3 associated protein)
- nup205 (nucleoporin 205)
- nup188 (nucleoporin 188)
- nup54 (nucleoporin 54)
- eny2 (ENY2 transcription and export complex 2 subunit)
- seh1l (SEH1-like (S. cerevisiae))
- si:dkey-24l11.2 (si:dkey-24l11.2)
- nup35 (nucleoporin 35)
- gle1 (GLE1 RNA export mediator)
- nup160 (nucleoporin 160)
- ranbp2 (RAN binding protein 2)
- nup42 (nucleoporin 42)
- nup214 (nucleoporin 214)

Genes annotated directly: part of, IBA (7):
xpo4, nup210, xpo7, rae1, xpot, ran, pom121

Genes annotated directly: part of, IBA; IEA (4):
nup153, nup88, tpra, tprb

Further genes annotated to more specific terms (1):
- nxt2

GO term: nuclear pore
A protein complex providing a discrete opening in the nuclear envelope of a eukaryotic cell, where the inner and outer nuclear membranes are joined.
Identifier: GO:0005643
Synonyms: NPC; nuclear pore complex; nucleopore
Parent terms: is a nuclear protein-containing complex; part of nuclear envelope
Child terms with annotated genes: nuclear pore outer ring (4); nuclear pore inner ring (2); nuclear pore central transport channel (3); nuclear pore cytoplasmic filaments (2); nuclear pore nuclear basket (1); nuclear pore transmembrane ring (1)
